Gene set: EGR1-20690147-ERYTHROLEUKEMIA-HUMAN (part 2 of 2)
Species: Homo sapiens
Database: Harmonizome dataset ChEA Transcription Factor Binding Site Profiles
Study: PMID:20690147
Set type: transcription factor binding site profile
Association: gene-transcription factor binding site profile associations from low-throughput or high-throughput transcription factor functional studies
Measurement: association by data aggregation

Genes, continued:
RHOD, QPCTL, SECTM1, HSPH1, SCUBE3, NXN, ARMC6, RAB23, TTYH2, AARS1, SLC26A1, PPP2R5C, POC1B, TAL1, GAPDH, ROPN1L, NPAS3, PAXIP1, MLXIPL, LY6E, NRG2, NDUFAF4, PRRX1, CDH16, TRAF3,
ZNF22, DNAH10, VSIR, FZD10, BCL9L, PCCA, ING2, DGCR6L, CKS1B, VTCN1, SCARB2, UBE2S, GBF1, TTI1, ZBTB14, NFIC, GABRR2, APOC4, DKKL1, MAL, RHBG, EPB41L2, PEMT, MAP6D1, LSAMP,
CYLD, IKZF4, ZNF169, CAMK2N1, MKRN1, FNDC3B, TBC1D24, PTPRM, DAB1, CIITA, ANP32A, UFD1, USP12, GRN, TWIST1, RHOG, ABR, RRP1, FGD2, TMSB10, ANAPC7, RING1, CCDC9, C12orf42, TRH,
GJA10, CYBRD1, STAP2, HMGB2, RRAS, POLE, CNOT3, HTT, SLC4A5, BCKDHB, BCOR, RGCC, ABHD2, YWHAH, DSCAML1, B3GALT5-AS1, DCAF10, XAB2, C1orf159, TIAM1, REPS2, ATP6V1G1, SULT2B1, TENT4A, EPHA2,
PPFIA1, REEP5, DAB2IP, SPATA46, PADI2, TAGLN, ADGRB2, COP1, MCEE, CREG2, AMZ1, LETM1, ARL6IP6, CAMK2N2, CAMTA2, MRPS18A, TJP1, TRIM7, ICAM1, ZNF500, UXS1, PTPRD, CCL17, RSPO4, NOTUM,
FLJ46838, CDHR2, SLC9D1, CATSPER4, TRIM11, WDR45B, CWC15, SCRIB, ZFR, GABRD, SHLD2, FUBP3, S100A5, PRDX6, CHCHD10, HS3ST1, ALOX5, RET, JUNB, PRIM2, CBS, PTPA, ZNF606, DELE1, NRG1,
CEP57, SLC12A4, EIF5, NSG2, PLCH1, TSC1, DDX10, UBE2O, KIFC1, PLAUR, B3GNT1, CPLX3, NPTX1, TAF8, TMEM145, NR2F1, EGFR, CALML3, MBOAT2, SPEF1, RANBP10, KPNB1, SNX6, FOXD1, TMEM175,
CRIP1, RPS5, ZBTB39, ZXDC, BCAS3, STAT3, FAM120AOS, FGF4, WNT2B, ZNF219, LCT, ABCA7, SRI, RANBP9, LONRF3, FBXO24, CCDC112, AFAP1, NT5DC2, MINK1, DLX1, KLF2, OR12D2, CCDC12, SLC15A3,
STX10, UNQ9370, HIP1R, TRIM72, BAX, MAML3, STMN1, C10orf55, ABCC10, PDP2, TEKT2, ZBTB37, CRTC3, PAX6, CCNF, CDC42EP1, ACSL4, SARS1, PTBP3, EPM2A, POMC, LRRC27, ACSL1, DUS3L, CASS4,
BMP8A, HINFP, FZR1, ABTB3, VGF, PPRC1, NOL4L, GUCA2B, RDH16, SLC29A1, ROBO4, SLC25A4, CNTFR, WARS1, PGM1, DENND2C, ZBED4, FBXL9P, ADGRB3, RND2, GRK7, SLC22A12, ACVR1B, KLHL32, PRPH2,
ANP32B, SDCBP, MSH5, ATP5MK, CAPRIN2, ZNF786, MAP3K12, HCFC1R1, RASL10A, TNK2, SHKBP1, BCL10, CDH4, SUSD6, ABTB2, GPX4, PUS7L, CD83, QSOX1, PIP4K2B, LIX1L, CSNK1E, ARSB, MOSPD2, EFNA3,
YTHDF1, CLPX, DYRK3, EFEMP2, FBXO10, CLP1, GTF2I, KRT36, N4BP1, STEAP3, GRM2, SHANK1, PDIA4, DHX34, MBD4, LMCD1, TMPRSS13, RANBP1, PHKA2, METTL27, TNFRSF25, MARK2, HAPSTR1, ERLEC1, GATD3,
IREB2, DDI2, USP36, SYCP2, DARS1, C17orf75, TRIM3, JADE1, SPTBN1, TRIM45, HNRNPF, AKNA, AHDC1, PAX8, GRSF1, SMIM29, PLEKHO1, CILP2, RLF, LTO1, TIPE3, PDHB, TPCN2, BRD3, MCRIP2,
DVL2, POGZ, LEPR, RASL10B, ACTG1, DENND1A, BOLA3, BANF1, ARSI, RARA, TMEM245, KIF1A, RAPGEF3, NPDC1, LCOR, CLDN7, RRM2, NFYA, CCDC88B, ANO9, RAD23B, OCEL1, CREB5, RGS14, RPL23A,
MYH11, BCL2L2, PLEKHG1, VSTM4, TAGLN2, RORC, GPR157, TMEM44, ITGA7, GRIN3B, B4GALT3, OSBPL1A, VPS52, FCHO1, SCMH1, LPAR2, GARRE1, AFDN, FAH, NRM, IMP4, TOR3A, CBX2, SYNGR3, KIAA0232,
MOB1B, ZNF236, GALNT15, GAREM1, TMEM87B, WNT3, KMT2C, CHRNA7, SCHIP1, TBXA2R, WDSUB1, AURKAIP1, PDLIM4, INHA, GDI1, ARL5A, SERHL2, GTF2H4, DDX23, GIMAP8, PSD2, CBL, CDH1, FSCN1, BTN1A1,
ADGRA3, QRICH1, SLC12A5, TANGO2, DKK4, OVOL1, ASAP1, TTL, PROCA1, TSPAN10, SLC25A26, MAP4K2, FAAP100, LRRC56, SLC30A3, BHLHA15, SLC25A18, DCHS1, TOM1, NFX1, FBXL3, NCAPH2, DGKI, DERL3, CERS6,
ANKH, ATP6V0B, TMIE, GPR20, NPAS2, DIPK1B, KCTD21, METTL5, FAM89B, SFXN5, LRRC3B, ALDH3B2, PPM1F, DDX43, ADCY1, GSPT1, HRAS, ZDHHC11, GAK, DCAKD, SNRNP70, MKI67, SCAP, IPO5, SCUBE1,
RNF24, SSTR5, NMNAT2, GPR137, ASB1, CIC, KMT5B, CSNK1G2-AS1, LAPTM5, LONP1, TXLNA, RIMS1, IL31RA, PPP2R2A, MYO18B, CACNA2D2, GGNBP2, TNNT3, PPP1R14B, CDH5, LRRC71, C5orf22, ATP2A2, GKAP1, SBF2,
ADAMTSL2, GP6, KIF7, ADGRG6, ARSF, CCDC102A, DICER1, MMP17, COL6A2, HIC1, SLC16A1, CPNE5, NPHS1, ZNF140, MAOB, BOP1, FAM20C, CCDC69, ZNF445, RBM38, CYBC1, FBXO34, THNSL1, TMC8, VEGFB,
KSR2, B4GALT2, REEP2, MXD4, MS4A13, UCHL3, GJC2, PRXL2B, UNC79, THRAP3, GSDME, NRL, DHCR24, DDR1, CPEB2, DLL3, MIR9-1HG, MSH2, CHD1, RBPJ, PFKFB2, SEMA4F, LIPC, KLF10, EMX2,
ZNF414, DEGS1, PIGV, SMYD2, WDHD1, ZNF575, PKNOX2, ARF3, NKAIN2, PPFIA4, TTC7A, ABHD16A, TMEM132B, RCAN2, DNMT1, SRSF6, TBX2, PLIN3, DGKH, TMEM263, CHEK1, STMN4, FOXO1, VWCE, PSMB7,
FARS2, KCTD13, CHIC2, ATP2B4, CCDC28B, NTM, RUFY1, PNPLA7, COMMD3, SELENOM, SYCE1, UBE2W, KIAA1217, MAD1L1, ABHD6, GALNT11, SLC12A7, SFRP1, SSC4D, EPHX4, OXER1, FERMT2, DNAH17, MAPRE2, MEIS2,
SIAH1, HRH3, B4GALNT4, SLC16A3, ENOX2, MED8, NLRP6, TMEM39B, ZNF436-AS1, EPHX1, RAPGEF6, BZW1, PTP4A1, LRRC15, GLIS1, PRCC, MVD, AGFG2, CRHR1, COLEC11, TGM2, BOD1L1, KLF9, ADK, TIAL1,
ATXN1, RBFOX1, KCNK13, HIF3A, SLC18A3, TMEM63B, SLC27A5, PIAS4, C19orf25, TSC22D3, AUTS2, BCL7C, KIFC3, KCNJ6, SLC39A8, GAL, RIN1, RALGPS2, RAB2A, NECTIN1, MEIS3, FCHSD1, FAM194C, MVB12A, LPO,
IPO13, PPP1CA, CNFN, NINJ1, GET4, ERICH1, UBE2E3, GDF15, ADAM11, REXO1, SDHB, PDGFB, SKIL, COX6A2, ATXN2, FLJ41733, STX4, KCNK1, TRIM47, PPP1R12C, PAWR, PLEKHH3, NT5E, CCDC167, RIMKLA,
HOMER2, SH3GL1, ZSWIM4, KU-MEL-3, LIMD2, PWWP2B, ZBTB17, AGO1, NUB1, HES3, KLF11, IL16, TBL1X, CBFB, AFF4, NOVA2, RIPOR1, PTOV1, SNTG2, KCNK5, DIP2C, TECR, CHST3, AZIN2, SLC30A1,
FOXN2, TMEM161A, MAT2B, DRC8, ACSS1, HEXIM1, DLEC1, ADAM17, HERC4, NAA40, BIN1, SMPD3, PGM2, DNMT3A, EGR2, NPRL3, MYO9B, ERBIN, G6PC1, RACGAP1, QTMAN, IFT74, FMNL3, KCTD11, SLC26A10P,
DNAJC27, SAMD8, TUBB4B, SCPEP1, ELMO1, B3GALT6, DNPEP, CDKN2AIP, BPIFA1, GATA2, ANKRD13D, U2AF1, ZNF408, MAP3K21, ARHGAP33, MAZ, PDE4DIP, DTNBP1, VWA1, CEP131, HOXB9, SASS6, VASH2, STK24, SLC17A7,
ANKS6, CHIT1, CNN2, PRDM8, KNDC1, SLC1A6, KIAA0825, SCAF4, ITGB1, ATP13A1, KCNMB4, RAB11FIP3, TMEM38A, VAPA, LRFN4, PPM1B, LRRC20, PAGR1, MED13L, TRIO, MAP7D1, CDIPT, GOLPH3, WDR4, MDGA1,
PDPR, PPP4R1L, LINC00319, NOC4L, AATF, CEP164, FADD, GPRC5B, NPAS4, SDC1, UBE2J2, MED29, CACNA1C, RERE, AAR2, SH3PXD2B, KIF6, VAC14, CXCR4, ADO, DUSP23, TUT7, SYNM, IL11, HMGCS1,
HBM, SAMD11, MCOLN1, VPS54, NT5C3B, RPS8, NAV1, OSMR, CACNG4, FICD, JOSD1, CD9, PTHLH, MYT1L, RALBP1, KIF5A, DEGS2, EEF1A2, GCSH, SIPA1L3, RNASET2, FAM167A, CAPZB, LCN12, SEC11A,
LZTR1, OBSCN, NKPD1, NIBAN2, FOXC2, LRRC73, ZNF366, PGLYRP1, ATP1B2, CRCP, ZNF436, CAMTA1, GALR3, TFAP4, WRNIP1, SDK2, KNL1, CCSAP, COL5A1, CDKAL1, COPE, NOL11, COL25A1, BAGE3, ABCC3,
GPR162, PSD4, TXNRD2, KCNC4, MYCBP2, LZTS2, SH2D1B, VWA5A, HAUS8, ATP6V0D1, MAPK11, NAB1, BRD4, ANKRD12, RBM15, DNAH1, AMHR2, ADGRL3, AKAP6, ASIC4, ZNF215, TFR2, RALB, LSS, TCF7,
MIR1915HG, CALHM2, MYORG, TNFAIP3, HES1, TLE3, RFLNA, CHMP2A, ELAVL3, UBE2Q1, VAX2, TRAPPC9, KCNB1, HSDL2, CFAP20, DNAJC5, TANC1, CERS4, ASCL1, METTL1, IFFO1, FJX1, MASP2, PRPF39, PRRX2,
GINS2, CIZ1, EXOC4, SCP2, TCERG1, MSRA, NBPF1, PLEKHG4, KDM4A, HES4, ABCC6, MSRB1, CCDC27, TMEM52, VKORC1L1, PRRC2A, PLXNA2, DNAJA2, CENPT, COL15A1, LINC02908, PRRT3, BGN, PANK3, ADAMTS13,
TSPOAP1, FBXL5, ENAH, TRIM27, PALM, ASF1B, CD109, WASL, BAZ1B, NALF2, ELK3, NKX3-2, STK17A, BCO1, PDE9A, TNRC6B, TTLL9, MMP11, ZNF282, LRRC42, TRIB2, BDKRB2, IVNS1ABP, DGCR2, FLJ40288,
PDP1, NXNL1, CPT1A, RAX, SRCAP, OLFML3, PURG, HTRA1, FZD7, ITGB4, KAT6B, CD6, MKNK1, SMOC2, ZFYVE27, MMP15, THRSP, TRIM41, MED16, NUP188, BRINP2, TMEFF2, ARNT2, SLC9A1, SH3GLB2,
KCTD3, MYL7, STAT5A, LARP1, PAQR4, PPAT, MAST1, DPYD, CBX3, TSNARE1, PLCG2, ADGRL2, THBS2, CRABP2, SCN3B, IRF2BP1, CYTH1, SLC8A2, ZNF653, NUAK1, BCAS4, ZNF467, ZNF783, TSC22D4, TMEM43,
SPMAP2, SESN3, TRMT9B, CCL27, ETV3, SLC7A5, NUP214, PGR, LHX8, DOP1A, CHMP4B, RNF216, PCNX2, BCL9, RAPGEF4, MMP2, GPA33, CCDC3, ARL15, PRRT2, PLOD1, N4BP3, ARPC3, SIX2, SLC6A11,
INO80E, RAPGEF1, INMT, SH3BP5, WNT10A, RHOC, WFDC1, FOXQ1, DYNC2I2, PRDM15, SLC36A1, EXOC3, DUXA, FLNC, FIGNL1, PKD1L2, SCARA3, DNAJC14, KLF8, SHARPIN, SLC30A6, NGFR, NOS1, PLA2G15, NFXL1,
SPHK1, CUL7, WASF2, SLC22A1, ESPN, TRPV3, MTSS1, FGF3, PAX5, LRRK1, NIPAL1, PTBP1, OBP2A, PNMA3, PTDSS1, LINC00114, CACYBP, ZNF768, ITGAL, HTR3A, LRRC8D, RFX1, FABP5, VPS9D1, SLC39A6,
CABLES2, BCORL1, DCUN1D3, LRP12, ASB13, SNAPIN, CACNA2D3, TM6SF2, NR5A2, COASY, GPR27, TKFC, NFATC1, IRX1, ZMYM4, RPA3, GCH1, HTRA3, WFS1, MSLN, CEBPA, SETD1A, BARHL2, TRPV6, KDM4C,
CHRM3, TNS3, CENPN, TSPAN13, RNMT, ACHE, PRRG2, CORO1B, HHIP, LYSMD3, TBX1, CRX, CLN8, MDN1, P4HB, SPATA6, KCNE1, HAUS7, CLPS, CBX4, SACK1H, FYTTD1, S100A16, MCM3AP, MC1R,
HAND2, HSDL1, ARRDC1-AS1, DDAH2, WNK4, NPAS1, ERF, PPM1J, TMED9, LOXL2, NFIB, E2F4, ZNF579, GADD45G, GNS, OMA1, PRSS22, THOC1, XKR7, ZNF318, TCL6, KIAA1755, TAB2, CAVIN1, TBCC,
ZNF398, PARS2, SCN4A, BAP1, FBXL7, KLK5, AKT1S1, DGKE, KCNK4, PHLDB1, CRB2, MEF2C, NEUROD2, DPYSL5, PER3, CEL, STAU2, SLC20A2, EIF3G, ZNF777, DHRS13, LINC02875, ZDHHC17, MYDGF, DYNLRB1,
WASH3P, CUX1, MYOM1, PRKAR1B, AMPD3, SLC26A2, TTC9B, LOC441242, TRAP1, ZGPAT, RASL11B, TAS1R3, KCNQ4, SPSB3, SYT6, TMEM59L, HGS, CAMSAP2, HSPA4, PIM2, CCM2, POU2F3, PDK2, SDF2L1, SHB,
BPIFB3, ARFGAP3, SEMA3F, CIB4, GPX7, RPLP2, ZBTB7B, LINC00482, TCF7L2, ATG101, RASA4, TRIM28, LINC00479, COL27A1, CRACR2B, PHLDA1, C6orf47, THEMIS2, ALDH18A1, TGIF2, CITED2, SLC39A13, FGF5, KIAA0930, JUN,
UBASH3A, SGCD, ABLIM2, NPTX2, PMM1, PCOLCE, NFE2L2, ACBD6, COPRS, TSKU, GFOD2, UBR5, FCSK, DDX54, CUBN, MYBPH, IRF2BP2, AIFM3, CPNE2, MRPL23, SLC29A4, ACTR10, CHST15, GRIA4, GLI1,
REV3L, TRAF1, TMEM92, HEXD, CLCN2, SLC11A2, USP10, ELAVL4, CYP4V2, KRABD3, THPO, APPBP2, FOXK1, PRUNE1, RFC1, RFNG, SLC12A2, PLOD3, CGREF1, PHTF1, PPARD, COL20A1, TAPBP, LCN15, KIF13B,
MARF1, UBE2Z, WWP2, GNA15, PPP3CB, KRT79, ABI1, CDC27, CLTC, FLJ40194, RNF138, EGFL7, PPIH, SNX16, CMTM4, CHRNA4, RPRD1B, ARHGAP39, ADGRL1, BMI1, SPAG6, ZNF280A, CYB561D1, ST6GALNAC4, FNDC3A,
NAT14, TUBB6, CAPN9, YIF1B, ST6GALNAC6, APCDD1, MIF4GD, TCF3, KRIT1, FAM43B, NTAN1, CD300A, LY6G6E, B4GALNT1, PKD1, DLX2, LCK, SLC25A39, PTGES2, CDC42BPG, C1QL1, DOK4, CKLF, USP9X, SMAP2,
NTSR1, IPPK, ARF5, MRPS33, CSMD2, CDKN1C, B4GALT5, SLC37A4, CRIPAK, TACC3, NPBWR2, SEMA3B, LATS2, HCN2, DKC1, PPM1E, TAFA5, ATP23, TOP1MT, LSM4, JUP, NPEPL1, ASIC2, CCDC24, NFYB,
WDR5, SERTAD1, HSD3B7, KDM1A, BRPF3, ICOSLG, ESS2, CIB1, SSUH2, FAM13B, FUZ, MDGA2, SIX1, GALNT9, CDK13, C2orf42, DMAC1, EZH2, DOCK11, NAPA, TESC, TINCR, ARRDC1, NUMBL, CTBP2,
CUEDC1, CAD, COLEC12, CYFIP1, DEF6, CD68, IPO9, ST8SIA6, TRIM2, SSTR3, UBE2I, TBKBP1, CTIF, BMPR2, NAP1L1, SPATA12, RXFP3, ANLN, CAPN11, ZNF746, GDF6, SLC12A9, DCAF7, ZNRF2, IFT140,
PLCG1, FGD5, STAT1, BLOC1S3, LSM14B, SMAD7, ANTKMT, LIN7B, TMCC3, NACC2, ACTN2, RGMA, TACC2, CARD10, MSANTD3, RPRD1A, SLC1A3, SHMT2, MAG, LMO4, ARHGDIA, MAPKAPK5, STT3A, ACBD3, THUMPD3,
HES2, MAGI2, GPRIN1, PCDH19, BTBD9, MEGF6, CELF5, TAMALIN, GNG4, PRKCD, RIPOR2, SCARF1, TNFRSF13B, YAE1, TAS2R16, SLC66A1, ANXA5, INPP5B, SERTAD3, PIK3CG, RBFA, CIRBP-AS1, PPP1R13L, HIVEP3, TTC9C,
RAD54L, MUM1, TRIM26, BCL3, FNBP1, ADSS1, NAPSA, DLG4, CACNA1E, B3GALNT2, AQP5, ROGDI, CNIH4, DRAP1, CMTM3, ELN, TMPRSS5, PPIL1, GET3, PRKCA, RNF32, SLC44A2, DAAM2, LAMB2, USP11,
DDX59, ATP1A2, RPS6KB2, SLC35B1, PTCH1, CEMIP, OGDHL, TFAP2E, MLLT6, AXL, ATP5F1D, NR4A1, MIDEAS, EVL, TUT4, KIRREL1, PNPLA6, CACHD1, AHRR, RSAD1, ATXN2L, URGCP, TOX, CENPW, KCNAB2,
MYL11, CATSPER1, GABRG3, CCNY, MYRF, HSD17B4, GZMM, IFNAR2, PDE1C, PRPF40B, ZNF33A, CHPF2, ITSN1, OGG1, SYNCRIP, LNPK, MBTPS1, AP1G1, CTF1, KCNN4, PALLD, CPZ, GNG8, DHX9, PRSS21,
ALS2, CNGB3, PCSK2, PTCD1, GPD2, GALNT5, TSGA10, PMEPA1, CLASP1, KCNA2, ZSCAN9, SEMA3C, TRAPPC4, GNL2, KLC4, DLK1, NFAT5, TCF20, SCAI, JADE3, CRIP2, NR6A1, HIP1, SDHA, KCNH3,
COLGALT1, ASH1L, KCNB2, POU2F2, ARMC7, DPEP2, PPP1R12A, ZBTB10, ROBO3, ITPKB, DHRS3, PTPN4, CSRNP2, SLC30A7, LMX1B, NOTCH4, RASGRF2, CCR10, PRAME, ACOT12, SERBP1, UBR2, AQP1, TRIM13, ZFHX4,
DNAH8, IFNGR2, ADAMTSL5, NUDCD3, ABCD1, DLK2, EPC2, ZFP36L1, VCL, TRMT44, SLC4A2, TBC1D5, COMT, AKIRIN1, YWHAQ, SLC27A1, TP53I13, OLFML2B, DOCK2, TRIM36, ABCC12, RRM2B, INSL3, IQCC, CHCHD7,
MED22, CDC16, STK32C, AGPAT4, SRRM2, DYSF, PRG3, PRDM10, ITPK1, TAF1C, NPR1, IZUMO2, ADAMTS8, BOLA1, DBNDD1, TRAM1, AP1M1, FAM78B, STRIP2, USP34, ARID3C, RXRB, SYT15, CREB3L3, RPS6KA1,
POLI, AFF1, CLDN5, BTG1, DLX4, ZIC5, NSD1, ZFAT, CSNK1G3, VAMP2, ANXA11, NEDD4, GDF1, OXSR1, WDR37, PTP4A2, SLC35B2, ZFC3H1, B4GALT4, CERCAM, NELFB, RBBP8NL, RAX2, ETNK2, ELK1,
CLDN8, GLS2, EHD2, C18ORF21, ABAT, KCTD7, ADRA1A, LDLRAP1, TEX261, PHACTR1, IGF2BP1, OR51S1, PARK7, ISOC1, PRKCG, PDE3B, BCL7B, PLEKHA7, ASTL, ATP8B2, TMEM50B, HBEGF, TMED1, AOAH, SSU72,
MECP2, ZNF423, PTPN12, FBXW5, ADAM23, ESYT3, SNX20, KLC1, NPHP4, AGPAT3, XIRP1, HFM1, BCAP29, OLFM1, CDK19, AP3S1, CLPSL2, ACTN1, PRPF6, AIRE, SERPINB1, RNASEH1, SUMO3, SLC22A11, DOK7,
ARFRP1, FBXL8, CLTCL1, CTNND2, STARD4, NR4A2, ZNF322, HPCAL1, CCDC51, ABCA3, IGLL1, HLCS, CD247, ZNF764, KCNQ1DN, PRAP1, RNPEP, SRCIN1, MYL2, EXOSC4, AVPI1, SSBP4, ATN1, PHACTR3, LPIN1,
EOLA1, TNFRSF12A, CNN1, ZNF624, AGAP1, APC2, CUL5, HNF1B, MGST3, NCAM2, DNAI1, TSLIG2, MUC4, DNASE1L2, CALCOCO2, DNAH7, GMEB1, KCNK2, PER2, PACS2, FAIM2, INTS4, ACVR2B, LYRM4, FRMD1,
NPTN, SGPL1, FOXH1, CCND3, DOCK4, MAP3K6, FBXO33, TNNT2, PHF23, MAP4K4, UGCG, COL5A3, ADA2, TMED4, NSMF, ATG10, BTBD1, ZNF804B, TEDC2, RGL2, ZFHX3, SEZ6, NUMB, WNT16, UBE2G2,
ASB7, RNF39, USP20, TOP3B, MECR, NDOR1, ACTN3, MMGT1, RHOB, NKX6-2, NUCB2, SLC37A3, CAMKK2, LYPLA2, NTNG1, PGPEP1, ERICH6, WDR27, ACACB, MCAM, ATP9B, CAP2, POLR2A, SPON2, MFSD2A,
PCYT2, CCDC102B, AIF1L, DYNC1LI1, TSPAN1, LEP, SYNJ1, OOSP2, PRKAA2, NODAL, SCRN2, SLC12A3, MESD, FRMPD1, ZNF558, REEP1, TMEM18, PDE2A, ARFGAP1, TYMP, CADPS2, KDR, CLIP2, EIF3J, IFRD1,
H2AX, RAB12, NEU4, FOXA1, NEU1, POM121, LY86, HOXB3, WDR41, PLEKHA6, USF2, CUEDC2, CUL1, YPEL4, PRKCB, CRTC1, DUSP8, RALA, GALNT17, RASGRP4, BSG, PRKACA, TMPO, SLC25A1, CAV3,
WNT11, MFSD12, GPR153, ALX3, PIK3R2, CSF3R, BIRC6, HSPA8, PDGFRB, GMDS, GPR155, KRT9, HS3ST4, ANXA7, KCNN1, RAI14, WDR25, SPPL2B, GPSM1, MAPK15, HP1BP3, PRR16, TMPRSS9, ZFP69, TVP23C,
CHRND, ARHGEF19, PEA15, ZFAND4, PHETA1, RASGEF1A, PEPD, CDYL, ADORA1, GSDMA, ECEL1, CCNE1, FBXL4, GALNT12, CARMIL2, TRAPPC5, TMEM97, ZNF26, EGR3, RUNX3, NEURL1, AMN, CD302, HHIPL1, MCUR1,
OSGIN1, RPUSD1, ABCA2, TBXAS1, MARVELD1, FNDC5, LHX9, TFAM, CD2BP2, MAP2K3, AGFG1, INPPL1, PARP12, DNAJC6, EZR, ZDHHC8, LTBP4, CLIC4, ALKBH7, SEMA5A, TPSD1, HDAC7, CFAP65, ST3GAL5, HYDIN,
HS6ST2, PIEZO1, SLC39A1, QKI, CLSTN1, DPYSL3, HCG27, NIFK, CALM2, PANX3, PCP4, SIGIRR, ANPEP, SAP130, MYO7A, XPO1, CALN1, C9orf50, TGFBR1, GALNS, ERLIN1, KRAS, DDIT3, TMEM131L, ST3GAL3,
HAUS3, CISH, MBOAT7, MTHFD1L, SAFB2, FBXL20, SERPINH1, NRSN2, ZNF207, FMNL2, WWC1, LPP, HNRNPLL, PRAM1, UBTD2, ZFP69B, MTERF2, GRIN1, PARN, HACL2, DDAH1, GDF10, SLC9A2, GNMT, DOCK9,
ZNF706, MYBBP1A, MMUT, MTDH, OLIG2, GRM6, MPO, ANKFY1, RNF38, FXYD7, RALGPS1, CARMIL1, CDC45, ENTPD6, PGLYRP4, P3H3, FNDC1, RFC2, COQ4, EPB41L1, RFX2, ENTR1, VPS26C, HSD17B2, NKX2-5,
CBX8, JAKMIP3, FAM110B, FPGT, ARPC2, OAZ1, RALGDS, PINX1, DNAJC28, SLC49A3, ZHX1, TDRKH, HYCC2, NUP93, QRICH2, ST8SIA2, SEMA4C, RELT, TMEM121, CELSR2, HMGCR, FHIP1B, SCGB1C1, STX6, TMEM123,
DONSON, GMPR, PPIG, RPS12, SCN5A, ZNF213, FKBP2, SH3BP2, LBP, ANGPTL4, CRTC2, EVC2, DAP, KRT3, RCC1L, PRSS12, ZBTB7A, GATAD1, SH3GL3, PXDN, PTPN23, NR2C2AP, ARL1, PDE4A, KAZALD1,
COL7A1, HHAT, C19orf47, KHDRBS1, SOCS7, GPR161, NPC1L1, CRYBG1, STRADA, CATSPERG, PODNL1, CASQ2, RGS16, GLTP, SUN5, RTN4, THSD4, ECHDC3, ZFAND2A, TGFBRAP1, MAK, DCD, MMP24, KYAT3, URM1,
NIPAL3, ADCY2, FNDC4, GNB1L, OR10Q1, GRB14, ETV4, SLC9A8, IZUMO4, METTL21A, CROCC, TYK2, TMEM167B, EPO, CFAP298, UBE2V2, SLC25A51, ENTREP1, TTC7B, PNKD, CDYL2, NELL1, FSTL1, KCNH6, DNAJB8,
CYB5B, ZMIZ1, SOX4, FANCC, CLEC16A, SPAG16, LOC149950, HEMK1, COA8, SKOR1, NUP54, BOD1, CPAMD8, DDN, NAPRT, CPEB3, WDR13, RIPOR3, COL11A2, PRPF18, NOTCH3, SLCO2B1, NUDT4, EGR4, WDR6,
PLXNA4, STRIP1, ASL, LRRC1, NR2F6, RCAN1, PJA2, ABHD14B, TP53AIP1, GAL3ST4, CXXC5, DMAP1, KCNG2, FAM167B, DYNC2LI1, FA2H, KATNB1, TP53I3, ZCCHC24, ZBTB47, VPS45, JAGN1, CAPZA2, LAMB1, NCALD,
SOAT1, APOA4, NFKB1, LINC02873, CA5B, HTR5A, PPDPF, AEBP1, HVCN1, RTN2, TMEM178A, WSB2, MYADM, ASGR1, FRMD4A, SLX4, POMGNT2, NT5C1A, TRA2A, SEC14L1, TECPR2, PRKCE, DACH1, PRDX2, ACOXL,
MYO1F, HADH, THOC7, EMILIN2, ABL2, DNAJC5G, CDH13, BLOC1S5, BOLA2, DOP1B, PDGFD, PITPNM3, COL18A1-AS1, MAP3K4, ADNP, RASAL1, PIAS1, CAMK2B, TMEM121B, AKT2, SPATA19, ALG14, TRPM7, HDAC5, PABPC4,
ORC5, GSR, FSTL3, RCOR3, RGS12, LSR, MAPKAPK3, SLITRK2, SLC3A2, MRPS23, TMEM9, MYCN, IL17RE, ZKSCAN5, SIRT6, WDR62, KPTN, GRM8, EXOSC3, COL22A1, TSPAN33, HEATR4, FOSL2, ATP8A2, GFPT1,
ZNF271P, LMO1, TTC16, PLA2G12A, HCST, MLXIP, PKIG, SYT14, FAM89A, ARHGEF17, RECQL4, NFIA, FMNL1, FABP3, SNAI3, ELL2, ARHGEF18, LHFPL2, GRIK5, LRIT2, STUB1, COL23A1, GDF11, RHBDL3, GUCA1A,
HNRNPD, NOD2, PRPSAP1, CNOT2, FMR1, MGAT4A, DPP4, SESN2, ABCF2, CABLES1, CRISPLD2, UBE2E2, ZNF605, BRINP1, KIF21B, CACNA1S, ARAP1, ITPR3, ENTPD2, ATP5PO, RHBDL2, CDCP1, MMEL1, EGLN2, DYRK1B,
MEGF11, MSMO1, SHOX2, RDH13, SLC25A29, MEGF8, REST, FCGBP, HSPA1L, TTPAL, NELFE, MEPCE, TEX2, GNB1, HLF, HS6ST1, RIMKLB, MYOM3, ADCY7, UNC93B1, MTX2, HOXD13, PSMG1, DBH, RPS2,
EBP, AFTPH, ZMAT4, SERPINB9, BMP2K, PKMYT1, ZNF148, ZBTB3, KAT7, MOCOS, POU4F1, SIT1, RIF1, LRRC3, CLK3, CFL1, CAPG, DHX37, CLDN11, UNC45A, MYOC, MOB3C, CCDC124, SPRY2, PALM2AKAP2,
SPRY4, TOR1A, TP53RK, PEBP4, CLUH, ECI2, TNFRSF1B, HGD, RXRA, CBX7, PPP6R3, OPLAH, SPTBN4, ANKRD9, ADGRB1, CEP83, NTN3, BAD, CHST8, ADCY5, SLC23A1, OPRL1, ARHGAP35, LUZP1, MAPK6,
FAM53A, ZC3H3, YPEL1, NCOA4, MYRIP, MEF2A, PHF1, HNF4A, ARHGAP45, ITGB8, ISOC2, JAZF1, ANKRD50, PDE1A, CAPN1, CRYM, MAPRE3, IRS2, DOK3, TTLL11, CPA1, HCN4, TBL2, PTPRF, ARID1B,
RGS19, TRMT10B, MEX3B, CXXC4, NR5A1, SLC35B4, CACNA1G, MYO1D, DNAJB6, AZI2, DIP2A, INS-IGF2, RNF220, SLC5A9, TTLL12, PKP2, UNG, CSNK1G1, TNNT1, PNLIPRP2, MIDN, DOT1L, KCNJ11, PRICKLE4, OPCML,
RBM28, MTFR1L, PTMS, ASAP2, PAFAH1B2, C20orf141, MLLT1, SIGLEC10, DDB2, FGFR3, PRPH, ADCYAP1, IWS1, PLXNC1, KIAA0040, MICAL2, USP3, NPY4R, DPYSL4, EDIL3, INSRR, SUB1, MIB1, TNS1, MADCAM1,
PRSS16, LARP1B, HOXA13, JPT1, MDFIC, SERTAD2, MCM7, PDSS1, CCDC97, CDK2AP1, CRY2, ZBTB20, WNT3A, SCAMP2, ZNF10, ATP11A, SH2D4B, KCNJ10, CIAO1, STK10, ZNF239, OTOS, RBM25, CHD9, USP2,
DAGLA, LY6H, MARCO, LCAT, SYT7, ERC1, IL27, INKA2, SIDT2, TRAPPC10, TPRA1, DLL4, C3, ZBTB22, TRPM2, PDE6G, PREX2, SLC1A7, APLP1, IGFBP7, LGMN, CKB, CHST5, CDH15, FAM13A,
CHRNE, DCP1B, GFI1, SMYD5, POFUT1, GAA, ZMAT3, LIF, PGRMC2, ZNF48, ATP2A3, SLC35F5, BDNF, RRAGC, SLC4A1, TMTC1, INO80, MORN1, DENND1B, PHYHIP, LLGL1, SMO, ACTR2, DSTYK, ICAM5,
DYNC1H1, KIF2C, ZNF200, DNM2, TSR3, LMNB2, CAV1, GMIP, SCN10A, SRF, PPFIBP2, BACH1, SERPINA1, EDN2, TSPAN12, SEC24B, C11orf24, OGFR, RSBN1, FTCD, POR, IRF5, CABIN1, GGA3, LMX1A,
EFNA5, ARRB1, PDCD10, KLHL5, KAT2B, CDK17, NES, LYL1, PI16, B4GALT1, HMG20B, ELOVL2, PSMC3, GLCCI1, APH1B, IQCN, EXOC2, LGALSL, GSTM4, SP1, TAF5L, ARHGAP27, SLC14A2, ESYT2, UPB1,
SVIL, WNT7A, OPN4, GRM3, DNMT3L, DOC2A, JAM2, SETD3, MEX3C, ASB18, PDE10A, AK1, LCA5, SORCS1, ZNF800, SLC11A1, RNF2, LFNG, GOLGA3, MYBL2, TNNI2, SLC22A7, TSSK3, TIPE1, TTBK1,
RAB19, MAP6, IGBP1, TBCD, DET1, FAM20B, ZNF511, TYMS, NRXN1, GPC2, CLK4, EPHA8, RAB5A, ARMH4, CMIP, MYT1, RNF44, PNRC2, RCAN3, TLCD3A, VPREB1, MAPT, RD3, CHD3, LSP1,
YIF1A, SOWAHC, SWAP70, TTC33, QTGAL, BMP6, APRT, CBLN4, EEIG2, ASPNAT, SLC50A1, RASIP1, SNRPA, NOTCH1, NLRC5, CD59, NUP210, PDCD7, TTLL7, PIK3C3, ID2, SKP1, MPP3, CD58, TPTE,
XYLT1, IRX5, BCKDHA, KREMEN2, TRIM58, FKBP10, SUSD3, PRKDC, SMPD4, LITAF, GNB2, CSK, DBF4, PTGES, TRERF1, THAP7, PMF1, KCNIP1, AIG1, CDK6, ADAM22, SLC43A1, ANKRD13B, HSP90AA1, MUC2,
CALML5, BANK1, LRRC45, GIPC2, EID2, RAP1GAP, SBNO2, SLC35F3, ACADVL, RNF19B, B4GALNT3, RAB8A, CCDC62, WDFY3, CBARP, MAN2B2, SELP, PEX6, CAND1, FNTA, CRYL1, PKP1, ACAP1, PLEKHG5, TWSG1,
RPL27A, ACD, SLC2A10, SNX4, SIRT5, RAP1A, B3GAT2, TMPRSS3, PIP5K1C, CNIH2, ELOB, VPS26A, DYNC1LI2, ARCN1, TXN, SUN1, DRD4, SH3RF1, INHBB, UBALD1, TP73, LIMK1, ZNF628, TRMT1, ELF5,
ATP5MC1, CLEC11A, DNAAF19, GHRHR, SCOC, KLC3, DYNLT1, SMIM14, RTL10, NOXA1, PRMT6, PFDN2, ZYX, RGS17, TBC1D13, BIRC7, SCGB3A1, TRAPPC2L, RNF11, KCNK3, CCNG2, TCF7L1, RASGEF1C, RAPGEFL1, UNC5A,
KISS1R, CPSF1, TMEM9B, KMT2A, CAPN15, KMT5A, SGTB, BEND6, FBXO11, TBX3, FOXG1, CENPU, YIPF2, NDUFAF3, UIMC1, ADCY6, TNPO1, ITGB2, TCP11L2, LYSMD2, TPM4, DMBX1, LEMD2, ADCYAP1R1, GSTO1,
NEDD9, GRID1, ENPP6, RUNX2, IFT88, ZNF174, NKIRAS2, DCLK2, AJAP1, AMIGO1, MYH7B, ATG9B, CMTM1, PARP6, MANF, PRMT2, SYNGAP1, FOXF1, LARGE1, NFKBID, IGFL2, UBE2R2, MPPED1, BMPR1B, KDM6A,
GSTM5, DVL1, HSBP1, RABEP1, SH2B2, BCAR1, HOXC8, POPDC3, MAP3K20, TESK1, ZMYM6, NECAB2, GMEB2, CD40, VAMP4, CAAP1, HBZ, SFXN3, SCD5, KLHDC8A, RHEB, OR13J1, STYX, DOCK6, SACK1G,
TUBA1A, NDRG1, STK32A, NSD3, MYC, EIF1B, ZMIZ2, KDELR3, SF1, PPP6R1, POLR2C, SHANK2, RNF40, GNAI1, COQ8A, GABRB2, FARP2, BPIFB2, GRIPAP1, PUSL1, SLC29A2, MASTL, SCCPDH, PRXL2C, SEC22C,
TBC1D14, CPA5, CLMP, RAB33B, SPCS2, SHE, SACS, CDC26, FLOT1, FRMD3, SUFU, GRTP1, RUSC2, ZNF335, SET, CD52, HLA-DOA, EPS8L2, ZCCHC14, ZNF142, JPH4, PRODH, ABCC8, ABCC1, MRPL28,
HCRT, ORMDL3, PIN1, ZDHHC2, EDC3, UPP2, CTXN1, RTEL1, ESR1, FAAH, GTF3C2, IFNL2, IQSEC2, PACS1, UGT1A10, ADGRD2, ZDHHC7, PITPNM1, SPRED1, LOC399900, EN2, GABBR1, DNAJA1, MALSU1, PPP4R4,
TMEM126A, CYTH3, SHISA4, SPACA4, MZF1, LPCAT4, HYI, DDX3X, TNFRSF4, NRROS, CDH2, UBL4A, BRMS1, WNT4, SMURF1, DGKQ, C16orf46, MNX1, EGFLAM, GNB5, ARL10, STXBP1, TCEA3, MPP2, ZNF775,
HSPB1, CLMB, EFCAB11, ATCAY, ZEB2, MAPK1, PURB, WHRN, ZNF480, TMC6, APBA2, SPON1, MDK, PPIA, ATXN7L2, STK4, MUCL3, PRDX5, TBC1D2B, CYB561, ARID3B, USP44, PGS1, UNC5B, DUSP6,
PHF14, CERS5, FAM47A, TIMP1, LUC7L2, MAPK8IP2, MACROH2A1, PHPT1, PABIR2, INPP4A, CDADC1, CHD4, ZNF395, LAMP1, DUSP9, EML1, TAF6, CRYBB2, CACNB1, MAN2A2, ALOXE3, SENP8, CLIC1, SCN2B, TUBB,
GADD45A, POU3F3, TRAF7, PCBP2, CLIC3, SYNPO, CRAMP1, DPP7, MORC2, PER1, NOB1, TESK2, EVA1C, MAPKAPK2, ADARB1, ZC3H14, SNRPA1, NFATC3, GOLGA2, B3GAT1, EOLA2, WDR97, ADAMTS10, CLIC6, MSL3,
SMPD1, RPL15, CDS1, KCMF1, KRABD4, SNTG1, ADGRG3, RNPEPL1, LINC01547, PSKH2, EEA1, BTBD2, GRHPR, SH3BGRL, SNX9, GPR68, RBBP7, ALYREF, KRT10
